Organism: Homo sapiens
Source: Probes & Drugs

Targets (8):
- HSD17B10 (hydroxysteroid 17-beta dehydrogenase 10): biochemical pActivity 4.6
- TGR: biochemical pActivity 4.25
- RAB9A (RAB9A, member RAS oncogene family): biochemical pActivity 5.85
- TP53 (tumor protein p53): biochemical pActivity 5.9
- ALDH1A1 (aldehyde dehydrogenase 1 family member A1): biochemical pActivity 4.55
- NPC1 (NPC intracellular cholesterol transporter 1): biochemical pActivity 5.45
- SMN1 (survival of motor neuron 1, telomeric): biochemical pActivity 5.15
- HPGD (15-hydroxyprostaglandin dehydrogenase): biochemical pActivity 4.55

Compound: WAY-275074
